GO term: D-xylulose reductase activity
Species: Bos taurus
Database: Gene Ontology annotations
Description: Catalysis of the reaction: NAD+ + xylitol = D-xylulose + H+ + NADH.
Identifier: GO:0046526
Synonyms: xylitol dehydrogenase activity
Parent terms: is a oxidoreductase activity, acting on the CH-OH group of donors, NAD or NADP as acceptor; is a hexitol dehydrogenase activity
Aspect: molecular function
Evidence codes: EXP inferred from experiment; IEA electronic annotation

Genes annotated directly (1):
- SORD (sorbitol dehydrogenase): enables, EXP PMID:9143345; IEA
